Disease: basaloid squamous cell carcinoma
Species: Drosophila melanogaster
Database: Alliance of Genome Resources disease annotations
Description: A squamous cell carcinoma that has a solid, closely packed growth of cells with hyperchromatic nuclei, scant cytoplasm, small cystic spaces, and foci of necrosis. It has overlying squamous dysplasia, rare foci of overt keratinization, and/or coexistent keratinizing squamous cell carcinoma.
Identifier: DOID:5522
Synonyms: Basaloid carcinoma
Parent terms: is a squamous cell carcinoma; is a basal cell carcinoma
Evidence codes: IEA electronic annotation

Associated genes (1):
- ptc (patched): implicated via orthology, IEA based on PTCH1 (Hsa)
